adenocarcinoma; esophageal neoplasms; esophagitis; metaplasia; oesophageal neoplasm
Homo sapiens, Harmonizome dataset GAD Gene-Disease Associations

disease cluster belonging to disease group cancer (Genetic Association Database)

Set type: disease
Association: gene-disease associations curated from genetic association studies
Measurement: genetic association by data aggregation from genome-wide association and other genetic association studies

Genes (7):
- GH1 (growth hormone 1)
- GH2 (growth hormone 2)
- HTR1A (5-hydroxytryptamine receptor 1A)
- IGF1 (insulin like growth factor 1)
- IGF1R (insulin like growth factor 1 receptor)
- IGF2 (insulin like growth factor 2)
- IGFBP3 (insulin like growth factor binding protein 3)
